Organism: Homo sapiens
Source: Harmonizome dataset Pathway Commons Protein-Protein Interactions
Set type: interacting protein
Association: protein-protein associations from low-throughput or high-throughput protein-protein interaction data
Measurement: association by data aggregation

Genes (885):
ACTR2, ACTB, NBN, ATXN10, POLR3E, IKBKG, RPS29, EIF3M, SPTAN1, SCYL2, KIF5A, SRSF7, CARD9, HAT1, TUBB8, DOCK8, RPL7A, TUBB4A, GTF3C2, SMG1, SMARCC1, RRM1, SURF4, ATP2B2, ERLIN2,
RUVBL2, RAVER1, CMBL, LPCAT2, ARHGAP4, ADNP, RFC3, SRP54, STAG2, ABCF3, EHD4, EXOC5, TNFAIP2, VAC14, UCHL5, LPCAT1, PSMD3, PLK1, STK24, FUS, DNAJA1, SMCHD1, CSNK2A1, FAF2, FARSB,
EXOC4, EIF3G, KIF5B, KPNA2, FKBP8, ACTL6A, SPEN, PLAA, SMARCB1, BZW1, VPS35, SMARCAD1, PFKL, UBE3C, EIF3F, CYRIA, TLN1, BCLAF1, SUN2, PSMD12, HNRNPU, M6PR, PAN2, CNOT6L, ERLIN1,
NIBAN2, SUMO1, MYBBP1A, EFTUD2, TARDBP, PSMC4, TRRAP, EIF2B4, RBM4, SMC2, GAPDH, CNOT10, RBM17, PDHB, SLC25A13, SUMO3, RPL18, RPL7, DARS1, PRKDC, RPAP2, LIMS1, PARP1, UBN1, SNRPA1,
SSUH2, ITPK1, EIF4G2, HSPA9, ANLN, ELMO2, TPX2, DTYMK, NCKAP1L, DMAP1, ARFIP1, MTA3, MARS1, SH3BP1, GRK2, EIF4E, GNAI3, SQOR, CYRIB, RBBP7, DNAJA2, HDAC2, CHEK1, NUCLEOLIN, EIF4A3,
UBC, ATP4A, TARS1, THAP1, CDC27, USP24, KHDRBS1, EIF3J, NRDC, CSNK2A2, ATP6V1B2, DHX9, LRPPRC, CLNS1A, RBBP4, NCAPG, ERAL1, HLTF, BID, NCOR1, EDC4, CTPS2, ATP1A3, SPTBN1, HIP1R,
EIF3K, OLA1, MED4, EIF3E, SEC23A, SNRPD1, PTPRS, CDC20, CUL1, PSMD2, RFX1, GTF2I, SERPINH1, ILF2, DDX19A, CCT6A, SRSF4, NOMO1, ATRX, XPOT, FANCI, RPLP0, LAS1L, TMOD3, RUVBL1,
DCTN2, XRCC5, POLD1, ACOT8, ORC2, PCBP1, PHB1, HDAC1, NPM1, IDH1, CD4, RBMX, RBM39, NKX1-1, UBE2M, RARS1, CAMK2D, GOLGB1, DDX19B, CAND1, SF3B1, NF1, PABPC1, EIF4E2, TLN2,
STAB1, LCK, IPO9, CPSF6, NDUFS1, DRG1, DNAH5, MTA2, PRPF6, UBB, ANXA11, EHMT1, TUBGCP4, CKAP5, HSP90B1, MDN1, SART1, TRIM21, PTK2B, LCP1, AGPAT5, MPP2, VPS36, RPL31, SCAF8,
ACLY, MYO1E, PLS3, NDC80, HSP90AB4P, ERGIC3, ANXA7, CDK9, ORC3, CPSF3, MAP2K7, HADHA, PPP1CC, IBTK, GARS1, ADK, ERCC6L, MYO15B, HSPA8, ARCN1, ALDH18A1, BZW2, PSMD6, TAF15, PSMD7,
VPS51, RPS8, HSPA12A, AFG3L2, EEF1A1, POLR1C, INTS6, SFI1, TNPO2, LRRC1, ACTN1, NUDC, EPPK1, LARS1, AKAP17A, SPAG9, MARK2, TRIM28, HNRNPH1, COPG1, ARID1A, PHGDH, GNAT3, SMARCE1, YWHAE,
EIF5B, PPP2R2A, ATP1A4, ATP6V1A, PPP1CA, COPB2, HNRNPA1, SLC25A12, DNM3, HSP90AA4P, CUL4B, TAF5L, LENG9, SNRPD3, SDHA, DLST, IMMT, SF3B3, CAPG, SNAPC4, SRRM1, VIM, HNRNPK, PICALM, ALPL,
DDX42, RIF1, TUBG1, CNOT7, CTNNA1, KARS1, DHCR7, ROCK2, EPB41L3, CHI3L1, BRD8, DDB1, BRD4, PSTPIP2, FAF1, COPG2, MELK, RAN, PKN2, SMAD2, ACTR1A, PRRC2B, DNM1L, PRPF8, KIF4A,
IMPDH2, ZNF638, CCT5, OGDHL, NCAPH, VDAC1, DNAJC9, CPSF7, CAPN2, SRP68, SUMO2, KCTD12, ATP5F1B, EEF2, DSP, SREK1, BAG6, TUFM, CNOT3, RNF130, DDX47, SRP72, COPS5, RPS19, CLGN,
PSMC1, MED12, XPO1, MCM6, GRK3, EXOC7, INTS3, CUL4A, PDLIM7, SHROOM3, SMARCC2, RPS6KB2, KPNB1, GFPT2, STAT3, HNRNPA2B1, TECR, HSP90AA1, RPL22, RPS4X, WDR77, SMC1A, UBL4A, HSP90AA2P, CHD8,
ELF2, PRKACA, CANX, GTF3C5, RPSA, PRPF19, PRR4, PSMD13, EEF1G, HNRNPF, SENP3, XPO7, DHX15, SYNCRIP, ARHGEF2, PSMC2, IPO5, SEPTIN9, IPO7, NSF, TPM3, ETF1, OTULINL, BUB1, CPT1A,
GSDME, KANSL1, CNOT6, GNA12, NSUN5, PRMT1, TMPO, ARHGEF7, ZC3HC1, ENO1, APEH, BRD7, AURKB, CYFIP2, INTS1, GNAL, MACF1, PTBP1, RBBP5, AFG2A, SHC1, EIF3H, DDX24, TRUB1, LRRC8C,
IPO8, RACGAP1, NR3C1, USP10, PCNT, TUBB3, ANXA6, CSE1L, SNRNP200, DNM1, CDC23, KIF11, EIF3L, SNX2, PFKP, DHRS2, CPSF2, DEPDC7, EIF2S3, CAPZA1, RPS18, HSPB1, CNOT2, PNN, HUWE1,
GFPT1, SF3A3, PRPF3, CDC5L, KLC1, ATP5F1A, DIDO1, SNRPE, HSPD1, KIF21A, PTBP3, ZMPSTE24, ANXA1, PRKCD, STXBP2, UBA5, HNRNPC, SFXN3, CHERP, RCOR1, SYMPK, INTS8, VPS33A, SART3, OPLAH,
ATP2A1, VDAC3, GNAS, AKAP8, RPLP1, DYNC1LI2, MAP7, MOGS, RACK1, THRAP3, CORO7, NCAPD2, RPL13, ARGLU1, H2BC7, CDC73, MYL6, NUP93, IARS1, LMAN2, SLC3A2, MSH2, CLTC, EIF4G3, PABPC4,
HARS1, LRRC40, ATAD3A, UPF1, PDCD6IP, EIF4B, SF3B2, CTNND1, PLRG1, ITGB2, TUBA1A, SRPRA, PRKACB, ACTN2, RPS12, ABCE1, TARS2, RPS6KA4, PABPC3, ALPI, PLEC, NELFB, KIF2C, TNPO1, RBM45,
TWF1, AHCY, PPM1D, UBE2N, CDC37, ANXA2, RNH1, GTPBP1, TUBA4A, PSMD11, CCT4, MRE11, PAK4, WDR33, DYNC1I2, MYL12A, ZWILCH, IKBIP, SCYL1, CSNK2B, ERCC1, EXOSC10, HBS1L, GART, RPS6KA3,
RPS6KA2, UNC45A, GMPS, PDIA6, MATR3, ABCF1, RPS7, BUB3, EWSR1, PRP4K, BCAS2, SMC4, ANAPC7, KIF5C, ATP1A2, ESYT2, RFX5, KTN1, XRCC4, AP2B1, FERMT1, CARD10, ABCD1, OXSR1, GALK1,
NACC1, HIRA, PPP2R1A, BUB1B, TANC2, GCN1, PARVA, MYH9, EIF3B, SUGT1, NONO, CHD1L, U2AF2, CYFIP1, NFKB2, GEMIN6, PCBP2, RAD18, SIN3A, UMPS, MTREX, MAD1L1, TUBGCP3, CCT3, UBE2S,
RPL11, KDM1A, FASN, XRN2, PPT1, VCP, GPS2, IQGAP1, EEF1B2, CD2BP2, CNOT4, EIF2D, HNRNPR, EIF3D, SCAMP3, HSP90AB2P, CDC16, VDAC2, ELAVL1, AARS1, XPO4, NAT10, ASCC3, MED12L, TCP1,
ACTN3, ATP2B4, HADHB, RFC2, RAD50, BABAM2, EIF3A, TUBAL3, RPS24, MAGEE2, UQCRC2, DIAPH1, RPL24, MAPK1, ILKAP, ATAD3C, SEH1L, PLS1, AIMP1, ANAPC2, TRMT1L, EIF3I, MYO1C, AP3B1, RNF32-DT,
ATP2B1, TPR, COPA, PRRC2A, SMC3, CDKN2AIP, EIF5, PPFIA1, PFKM, TIAL1, ARPC5, DDX17, SCFD2, IKBKB, HSPA6, RTCB, PPA2, LMO7, EXOC2, DDX39A, PTBP2, TPP1, USP39, HDLBP, P4HB,
CD81, KNL1, DPYSL2, EIF3C, HNRNPUL2, CLASP1, PDHA1, WDR18, HELLS, SSRP1, ATP2A2, MAP2K4, PDCD4, SNRPA, PELO, NUDT21, DDOST, ACTN4, TUBB1, NUF2, MED16, VPS33B, RPS13, DDX39B, HNRNPD,
TRAP1, GNAI2, ESYT1, PARN, UBA7, COLGALT1, NRG1, EIF4A1, HAUS7, GEMIN4, CCT7, RALY, RBM7, PRKAG1, PSMC3, GCA, RFC4, SERPINB8, CLINT1, NUP107, CNOT9, CWC15, BRCA1, ACTG1, BTAF1,
ZBTB7C, SF3A2, SNRNP40, U2SURP, DYNC1LI1, ALDH1L2, SCRIB, KHSRP, WASHC5, SCCPDH, RPS6KA1, PLIN3, MME, CAT, NCSTN, XRCC6, SETX, SNX12, HEATR3, UBA1, CNOT11, CNOT12, GNA13, U2AF1, PSMC5,
PARVB, ACTG2, FEN1, PUM1, SLC1A5, PRCC, IDH2, PRMT5, CSTF3, TUBA1C, RANGAP1, RNPEP, ENAH, DDX41, NEK2, EHD1, FDFT1, GIGYF2, PSMD14, DNM2, CNOT8, MVP, YBX1, HIC2, NIPBL,
RANBP2, GULP1, ELP1, FHOD1, TRIP13, LMNA, ETV6, RNF17, EIF4G1, SLC7A5, CKAP4, VARS1, RPS10, SMN2, SLC25A24, TUBGCP2, TUBB, SNRNP70, ALDH2, MSH6, TBL1XR1, USO1, CCT8, COPE, SEC24C,
BAZ1A, CNOT1, HSPA5, RXRB, PFDN1, DDX6, FANCD2, DOCK5, SEC23B, ARHGEF1, AHNAK, NEK9, PSMC6, USP15, TK1, ATP1A1, XPO5, ECT2, SNW1, DDX5, MYO1B, TIMM50, CCNB1, DYNC1H1, NUP155,
PAN3, SMARCA5, SF3A1, LRWD1, FAR1, MYO1F, MCM2, SMARCD1, ANAPC1, WRNIP1, EPS8L2, TUBB4B, PLOD1, COPB1, BAG3, RPS3A, YEATS4, HNRNPM, ATG7, HSP90AB1, ATL3, SRSF1, CSDE1, ATAD1, SUPT16H,
EEF1D, CARS1, GNG12, CAP1, UPF2, ATP2A3, PSMD1, SFPQ, OGDH, SEC63, RPS9, YLPM1, GATAD2A, ATP2B3, AP1B1, PPP1CB, MCM4, DHCR24, RFC5, PAICS, GNAO1, ATP6V1H, PPP2CB, QARS, NIBAN1,
CCT2, CTPS1, LANCL1, BRD2, ADGRB1, GNB3, POLR3D, TSG101, DDX3X, ALAD

Set: EIF4A2
eukaryotic translation initiation factor 4A2.  (NCBI Entrez Gene Database, 1974)
Link: http://www.ncbi.nlm.nih.gov/gene/1974
